Ribosomal protein S6 kinase alpha-5 (RSK5)
Therapeutic Target Database, patented-recorded target

Gene: RPS6KA5
Synonyms: S6K-alpha-5; RSKL; RSK-like protein kinase; Nuclear mitogen- and stress-activated protein kinase 1; MSK1; 90 kDa ribosomal protein S6 kinase 5
Class: Kinase
EC number: EC 2.7.11.1
Function: Phosphorylates CREB1 and ATF1 in response to mitogenic or stress stimuli such as UV-C irradiation, epidermal growth factor (EGF) and anisomycin. Plays an essential role in the control of RELA transcriptional activity in response to TNF and upon glucocorticoid, associates in the cytoplasm with the glucocorticoid receptor NR3C1 and contributes to RELA inhibition and repression of inflammatory gene expression. In skeletal myoblasts is required for phosphorylation of RELA at 'Ser-276' during oxidative stress. In erythropoietin-stimulated cells, is necessary for the 'Ser-727' phosphorylation of STAT3 and regulation of its transcriptional potential. Phosphorylates ETV1/ER81 at 'Ser-191' and 'Ser-216', and thereby regulates its ability to stimulate transcription, which may be important during development and breast tumor formation. Directly represses transcription via phosphorylation of 'Ser-1' of histone H2A. Phosphorylates 'Ser-10' of histone H3 in response to mitogenics, stress stimuli and EGF, which results in the transcriptional activation of several immediate early genes, including proto-oncogenes c-fos/FOS and c-jun/JUN. May also phosphorylate 'Ser-28' of histone H3. Mediates the mitogen- and stress-induced phosphorylation of high mobility group protein 1 (HMGN1/HMG14). In lipopolysaccharide-stimulated primary macrophages, acts downstream of the Toll-like receptor TLR4 to limit the production of pro-inflammatory cytokines. Functions probably by inducing transcription of the MAP kinase phosphatase DUSP1 and the anti-inflammatory cytokine interleukin 10 (IL10), via CREB1 and ATF1 transcription factors. Plays a role in neuronal cell death by mediating the downstream effects of excitotoxic injury. Phosphorylates TRIM7 at 'Ser-107' in response to growth factor signaling via the MEK/ERK pathway, thereby stimulating its ubiquitin ligase activity. Serine/threonine-protein kinase that is required for the mitogen or stress-induced phosphorylation of the transcription factors CREB1 and ATF1 and for the regulation of the transcription factors RELA, STAT3 and ETV1/ER81, and that contributes to gene activation by histone phosphorylation and functions in the regulation of inflammatory genes.

Drugs by highest clinical status
Patented: US9365572, 5 (inhibitor)
Investigative: PMID15955699C24 (inhibitor)
